Organism: Dictyostelium discoideum
Source: Gene Ontology annotations
Aspect: biological process
Evidence codes: IEA electronic annotation

Genes annotated directly (1):
- DDB_G0287165 (AAA ATPase domain-containing protein): involved in, IEA

GO term: positive regulation of microtubule depolymerization
Any process that activates or increases the frequency, rate or extent of microtubule depolymerization.
Identifier: GO:0031117
Synonyms: microtubule destabilization; positive regulation of microtubule disassembly; up regulation of microtubule depolymerization; up-regulation of microtubule depolymerization; upregulation of microtubule depolymerization
Parent terms: is a positive regulation of microtubule polymerization or depolymerization; is a regulation of microtubule depolymerization; is a positive regulation of protein depolymerization; is a positive regulation of supramolecular fiber organization
Regulates: positively regulates microtubule depolymerization
